# Neuroblastoma (pediatric)

Organism: Homo sapiens
Source: Harmonizome dataset GWAS Catalog SNP-Phenotype Associations 2025
Set type: phenotype
Association: gene-phenotype associations by manual GWAS curation
Measurement: genetic association by data aggregation from genome-wide association and other genetic association studies

Genes (12):
RPTN MRPS18B LRRC45 KANSL1L ARHGEF40 IL15RA L1TD1 ANO7 LAMA5 OR7G2 SALL4 NEUROG2

Link: http://www.ebi.ac.uk/efo/EFO_0000621
